# HOXD1 (homeobox D1)

Organism: Homo sapiens
Source: ChEA3 tissue library, prostate
Content: genes co-expressed with the factor in samples of this tissue

Co-expressed genes (300):
HOXD4, UCN, ESPNL, ADGRF3, CLEC4F, XXCOS-LUCA11.5, OR7E91P, CIMIP2C, FTOP1, RFX8, ASPRV1, OXER1, NDUFAF4P3, RP11-724O16.1, RP11-694I15.7, ANKRD53, PJVK, AC097359.2, RPSAP18, ECEL1, RP11-488L18.3, CCR3, RP11-111H13.1, RP11-401N16.2, SNX25P1,
LYG1, CXCR2P1, ABCG5, NONOP2, CATSPERE, GJC2, FAHD2CP, MTND5P25, GPR55, RUFY4, AC006011.4, CCRL2, MED28P3, KRT8P15, HOXD3, AXDND1, GCKR, DNAJC19P5, UBE2FP1, TACR1, CDK15, HMGB1P31, MATN3, POMC, VAX2,
AC093162.5, KCNK2, SNTG2, ZPBP2, MRPS18AP1, RP11-290P14.2, TNFAIP6, OR2L13, M1AP, HYAL1, RP11-29H23.6, SLC23A3, SLC6A1, NRADDP, RP11-348H3.2, MAP3K19, AL513523.1, AL513523.2, RP11-195C7.3, RBM44, MAP10, ARHGEF33, ICOS, KLHDC8A, MTND5P27,
TNN, TMEM81, CRYBA2, AC125238.3, HSD17B7P1, RPS7P10, AC013267.1, SNORC, RP11-562I5.1, DMRTC2, FCF1P2, FMO3, ERICH2, RPL15P3, RP11-565J7.1, AC105402.3, TMEM169, TRIM67, RPSAP16, AC109829.1, FAM124B, NLRC4, TMEM198, MTATP6P26, AC108463.2,
PFN4, HMGB1P3, AC097523.1, AC008074.5, RP11-365O16.5, RPL23AP36, MTCO1P17, AC105402.2, ECEL1P2, SLAMF1, HNRNPA1P59, AC006461.2, FCRLA, FAM228A, FUCA1P1, DOK1, CD207, CTSK, CCR5, RPL18AP7, CHCHD2P5, FAM78B, LCE5A, CPO, RP11-690I21.1,
RPSAP26, MTATP6P16, AC009336.19, MTATP6P17, RP11-395P16.1, CFAP65, ZMYND10, AP000705.8, GPR75-ASB3, RP11-739N20.3, AC121251.1, RP13-512J5.1, AC073415.2, ZCWPW2, NXPH2, MCEE, RDH8, MTCO2P16, AC140076.1, ENO1P1, MTND5P35, AC007279.2, RPS7P1, AGPS-DT, MTND3P2,
PDCL3P6, AC094019.4, AC073410.1, RP4-612B18.3, AC016700.6, MTCO1P21, HOXD8, VSTM1, RPL23AP24, PRLH, MTND5P8, AC074117.13, CTD-2248H3.1, RP11-426K3.1, ACVR1C, RP11-287D1.3, COX6CP14, SIX2, ARPC3P2, ZNF501, RP11-562I5.2, MPZ, DUSP5P1, SLC22A14, ASS1P2,
HMGB1P27, MIX23P3, SPATA31H1, GPR45, MTND4P23, EMX1, AC092798.2, SMARCE1P6, HAPLN2, MTCO2P17, INKA1, RP11-456P18.2, RP11-479F13.1, FASLG, VIT, RP11-349N19.2, PHB1P11, DPPA2P2, MTCO3P17, AC064836.3, RP11-565P22.6, POLHP1, AC009303.3, AC011742.3, NHLH1,
SPMIP3, COL6A6, SUSD5, KRABD1, RMDN2, ABCG8, RP11-1029M24.4, PPP2R2DP1, VSX1, FBLN7, RP11-586E1.1, DRC1, COLQ, MTND4P26, CAMKMT, AC110299.5, PGAM1P4, AC009060.2, ERFE, CTA-215D11.4, MFSD2B, RP11-382D8.3, RP5-1087E8.2, SYN2, RP11-585F1.6,
ATP5MC2P3, TPMTP2, FAM177B, AC013264.1, EEF1B2P7, RPL21P32, AC005517.3, MTND5P18, C1orf105, CHRND, CRACDL, CATSPERT, SEC13P1, AC009948.7, CMTM8, MTND5P14, MORN2, EFHB, MTCO3P43, METAP1D, C2orf15, RPL34P6, TTC32, TSNAX-DISC1, CALCRL,
CYS1, RPL36AP13, VPS26BP1, DUTP6, RP13-1056D16.2, GS1-304P7.2, RP11-488L18.6, AC090958.5, RP11-46A10.8, AC090958.1, NTSR2, CCR1, RP11-173A6.2, CCR2, RP11-92K2.2, RP11-537E18.1, CACNA1E, LYG2, TAF7L, RP11-136C24.3, HDAC1P2, CIB4, BOLA2P2, AKR7A2P1, AC017083.2,
SH2D1B, C2orf42, RPL39P18, TMEM37, MTND3P17, TGIF2P1, MTND5P28, PLB1, PP2D1, ZAP70, CTLA4, SAP18P3, RP11-27M5.1, CROCC2, AC093142.2, CTA-253N17.1, MTND4P11, OR2M1P, SLC9C2, OR2T8, RP11-267J23.1, RPS15AP12, AL450992.6, AC073069.2, RP11-439E19.6
